macula of saccule
Mus musculus, Alliance of Genome Resources curated wild-type expression

Identifier: EMAPA:35534
Parent terms: is a macula of vestibular component; part of saccule
Aspect: anatomical structure

Genes expressed here (31):
- Atoh1 (atonal bHLH transcription factor 1): (TS25, knock-in reporter) PMID:31932950; (TS27, knock-in reporter) PMID:31932950
- Calb1 (calbindin 1): (TS28, immunohistochemistry) PMID:17604700
- Clic5 (chloride intracellular channel 5): (TS28, immunohistochemistry) PMID:17021174
- Emx2 (empty spiracles homeobox 2): (TS22, RNA in situ) PMID:20152827
- Fgf8 (fibroblast growth factor 8): (TS24, RNA in situ) PMID:19540218
- Kcna10 (potassium voltage-gated channel, shaker-related subfamily, member 10): (TS28, immunohistochemistry) PMID:22446089
- Kctd12 (potassium channel tetramerisation domain containing 12): (TS28, immunohistochemistry) PMID:15357420
- Lhx3 (LIM homeobox protein 3): (TS28, knock-in reporter) PMID:29508544; (TS23, knock-in reporter) PMID:29508544; 1 more
- Lrig2 (leucine-rich repeats and immunoglobulin-like domains 2): (TS28, knock-in reporter) PMID:24086156
- Mir15a (microRNA 15a): (TS27, RNA in situ) PMID:28941704
- Mir182 (microRNA 182): (TS24, RNA in situ) PMID:21360794
- Mir183 (microRNA 183): (TS27, RNA in situ) PMID:28941704
- Mir96 (microRNA 96): (TS27, RNA in situ) PMID:28941704
- Msi1 (musashi RNA-binding protein 1): (TS22, immunohistochemistry) PMID:15076722; (TS24, immunohistochemistry) PMID:15076722; 1 more
- Myo6 (myosin VI): (TS26, immunohistochemistry) PMID:22159122
- Myo7a (myosin VIIA): (TS27, immunohistochemistry) PMID:30133047; (TS28, immunohistochemistry) PMID:20554841
- Nhlh1 (nescient helix loop helix 1): (TS26, knock-in reporter) PMID:17004922
- Odf2 (outer dense fiber of sperm tails 2): (TS28, immunohistochemistry) PMID:22446089
- Otog (otogelin): (TS23, immunohistochemistry) PMID:11506947
- Otop1 (otopetrin 1): (TS24, RNA in situ) PMID:12651873
- Plxna1 (plexin A1): (TS24, immunohistochemistry) PMID:11241833
- Plxna3 (plexin A3): (TS24, RNA in situ) PMID:11241833
- Prr15 (proline rich 15): (TS25, RNA in situ) PMID:12768423
- Pxn (paxillin): (TS28, immunohistochemistry) PMID:22446089
- Rbm24 (RNA binding motif protein 24): (TS27, immunohistochemistry) PMID:30133047
- Sobp (sine oculis binding protein): (TS27, RNA in situ) PMID:18579736
- Sox2 (SRY (sex determining region Y)-box 2): (TS22, immunohistochemistry) PMID:34124068; (TS28, immunohistochemistry) PMID:17604700
- Srrm4 (serine/arginine repetitive matrix 4): (TS27, RNA in situ) PMID:23055939
- Tectb (tectorin beta): (TS28, immunohistochemistry) PMID:20554841
- Tmc1 (transmembrane channel-like gene family 1): (TS28, knock-in reporter) PMID:22105175
- Tmc2 (transmembrane channel-like gene family 2): (TS28, knock-in reporter) PMID:22105175
